# ZNF284 (zinc finger protein 284)

Organism: Homo sapiens
Source: ChEA3 tissue library, upper GI
Content: genes co-expressed with the factor in samples of this tissue

Co-expressed genes (300):
RPS4XP4, AC005189.6, U40455.1, RP11-385J1.3, GABRB1, RP11-341D18.6, EEF1A1P30, RPL7P19, RP11-267M23.6, ZNF624, RPL12P10, TNN, SLC67A1-AS, GLRB, RP11-386M24.4, RPL7AP8, SETP9, TMEM186, JSRP1, NOS3, AC002366.3, SPMIP11, HNRNPA1P16, ABRA, CEMP1,
AC004019.10, RP11-57G10.1, CEP164, MMS22L, RPS2P48, RP11-40H20.5, LDLRAD4, C17orf58, RPS15AP11, FAM216A, RPL5P3, SUPT20HL2, EVA1A, RP11-481A20.10, FBXW7, SFRP4, GUSBP4, RNF212, ZNF438, WWC2, RFXAP, SPACA7, AD000091.3, FKBP9P1, SUGCT,
ZNF623, RP11-24B13.2, RPSAP70, AC027612.3, MTPAP, FTH1P15, ARHGAP42P5, RAD9B, ADGRF5P1, RP11-567M21.3, CRPPA, RPL21P3, PLK5, CRTAC1, NPIPA2, ZNF654, CNRIP1, MRRF, RP1-181J22.1, CNTN4, KCNE1, ZFYVE19, ZDHHC15, KLKP1, PPIAP14,
NDST3, COXFA4, ZBED10P, ZBTB3, WNK3, BLMH, CTC-487M23.8, GRB14, MRS2, RP11-157K17.5, RP11-169L17.3, EGFEM1P, ODR4, POC1B, RXFP1, MAP3K13, RP11-347C12.1, RCBTB1, CSMD3, CNIH2, ZNF195, RFLNB, PRKAR2A, ZNF527, POLR2J3,
ZNG1E, RPL15, AGGF1, TAMALIN, ZNF142, YWHAQP5, MBD5, MTF2, PUS7L, ACADSB, DAB1, SULT2A1, DDX24, SERPINA10, CORT, RBM48, CD226, ZKSCAN3, LARP7, SYT2, WFDC1, AC016582.2, ZMAT4, RPL31P63, AL353662.1,
CTRC, STPG1, CTD-2006C1.10, TBC1D29P, RAD18, ADAMTS12, ZNF681, ZNF579, SCLY, RP11-313J2.1, SNAP25, CBX2, ZNF682, RPF2, HOOK3, FAM218A, SYCP2, ZNF558, ABHD14B, SPATA6L, WDPCP, S1PR1, FAM9B, ZNF37A, MRPS5,
NIPAL2, MTND4P6, CCDC144A, SLF1, ARHGAP22, GRAMD2A, HTR2C, PRAF2, EEF1A1P4, FOXI3, RP11-453N18.1, SMC5, RPL29P2, NAT14, LCN15, NLGN3, RPA3, ASB3, SNX25, DDX18, RP11-662B19.1, NDUFA5P11, RPS3AP49, ZNF7, HFM1,
RPL17P51, HTN1, TCEAL9, C5AR2, RP11-287J9.1, C2CD2L, ELOCP32, RP11-1074O12.1, RP11-484L7.2, RP11-98J23.2, C1orf141, NDUFAF4P1, RP11-570J4.1, PIAS2, RP11-367O10.1, CRHR2, CLN5, RGPD1, TOMM20P4, CTD-2521M24.4, SLC25A15P3, RP11-1109M24.7, ELOB, FST, MYBPHL,
RP11-168J18.6, ZFAND2B, UBE2B, DUTP6, RBMS2, RP11-759F5.1, RPL23AP35, ACSBG1, PARPBP, SUCLG1, ZNF224, RP11-163G10.4, USP45, ZNF573, ZNF791, RP11-382H24.2, NEUROD2, ATXN10, TFPI, RP11-386I23.1, RPL31, INTS9, ATP9B, PXYLP1, RPL18P13,
ZNF766, KLHL7, LZTS1, TRNT1, NDUFAF8, GABRR3, ERC1, ADH4, FBLN5, SLIRP, ASTN2, TMEM191C, ESR2, GRAMD4P3, CCR6, GPR63, WDR4, RPP40, HERC2P8, EMP2, HSPA7, TRAPPC3L, SYT10, TPTE2P1, KCNV1,
PLEKHH3, ZNF765, MTND4P35, RPL7AP11, FIBP, TPH2, PTCHD4, XRCC2, CRYBB2P1, FAM161A, INTU, UNC45B, SPHKAP, C4BPB, RP11-229P13.2, FLT1, ZSCAN10, CNTLN, RNF150, HERC2P5, PRAP1, ZNHIT1, CEP43, FAM185A, RPL31P54,
ZNF181, SDC2, ALG14, CICP27, ZNF37BP, RP11-697H10.1, FCHSD1, RDX, KYNU, ANKHD1-EIF4EBP3, CFAP54, ZNF439, NANOGNBP2, NR2F2, TRABD2A, SHISA9, LINC02898, NUDT11, NAV3, ZNG1C, RP11-644F5.10, CT45A2, KPNA5, XPA, TRIM32
